Organism: Homo sapiens
Source: Harmonizome dataset DisGeNET Gene-Disease Associations
Set type: disease
Association: gene-disease associations curated from genetic association studies
Measurement: genetic association by data aggregation from genome-wide association and other genetic association studies

Genes (44):
- ACE (angiotensin I converting enzyme)
- ACP3 (acid phosphatase 3)
- ACR (acrosin)
- ALB (albumin)
- AMBP (alpha-1-microglobulin/bikunin precursor)
- ASAP1 (ArfGAP with SH3 domain, ankyrin repeat and PH domain 1)
- ASAP2 (ArfGAP with SH3 domain, ankyrin repeat and PH domain 2)
- C5AR1 (complement C5a receptor 1)
- CCL2 (C-C motif chemokine ligand 2)
- CCL5 (C-C motif chemokine ligand 5)
- CRP (C-reactive protein)
- CXCL1 (C-X-C motif chemokine ligand 1)
- CXCL2 (C-X-C motif chemokine ligand 2)
- CXCL8 (C-X-C motif chemokine ligand 8)
- CXCR1 (C-X-C motif chemokine receptor 1)
- CXCR2 (C-X-C motif chemokine receptor 2)
- ESR1 (estrogen receptor 1)
- ICAM1 (intercellular adhesion molecule 1)
- IFNG (interferon gamma)
- IL10 (interleukin 10)
- IL6 (interleukin 6)
- IRF3 (interferon regulatory factor 3)
- LCN2 (lipocalin 2)
- MBL2 (mannose binding lectin 2)
- MMP9 (matrix metallopeptidase 9)
- MRPS30 (mitochondrial ribosomal protein S30)
- MTPAP (mitochondrial poly(A) polymerase)
- NLRP3 (NLR family pyrin domain containing 3)
- PADI4 (peptidyl arginine deiminase 4)
- PAPOLA (poly(A) polymerase alpha)
- PDAP1 (PDGFA associated protein 1)
- PIP (prolactin induced protein)
- PTX3 (pentraxin 3)
- REG3A (regenerating family member 3 alpha)
- REN (renin)
- SLC12A3 (solute carrier family 12 member 3)
- SMUG1 (single-strand-selective monofunctional uracil-DNA glycosylase 1)
- TIMP1 (TIMP metallopeptidase inhibitor 1)
- TLR2 (toll like receptor 2)
- TLR4 (toll like receptor 4)
- TUSC2 (tumor suppressor 2, mitochondrial calcium regulator)
- UGT1A1 (UDP glucuronosyltransferase family 1 member A1)
- VDR (vitamin D receptor)
- WDR26 (WD repeat domain 26)

Gene list: Acute Pyelonephritis
Link: https://www.disgenet.org/browser/0/1/0/C0520575
